# regulation of synaptic vesicle priming (GO:0010807)

Organism: Mus musculus
Source: miEAA, GO Annotations indirect mature

microRNAs (22):
- mmu-miR-466k
- mmu-miR-223-3p
- mmu-miR-466d-5p
- mmu-miR-5134-5p
- mmu-miR-425-5p
- mmu-miR-758-3p
- mmu-miR-466l-5p
- mmu-miR-3069-5p
- mmu-miR-362-3p
- mmu-miR-34b-5p
- mmu-miR-340-5p
- mmu-miR-329-3p
- mmu-miR-466i-3p
- mmu-miR-129-5p
- mmu-miR-362-5p
- mmu-miR-17-5p
- mmu-miR-881-3p
- mmu-miR-149-5p
- mmu-miR-494-3p
- mmu-miR-24-3p
- mmu-miR-466i-5p
- mmu-miR-541-5p
